# KG-1

Organism: Homo sapiens
Source: Harmonizome dataset COSMIC Cell Line Gene Mutation Profiles
Set type: cell line
Association: gene-cell line associations by mutation of gene in cell line
Measurement: gene mutation by data aggregation

A immortal human bone marrow-derived cell line cell that has the characteristics: Human acute myeloid leukemia. The variant subline (RCB1928 KG-1a) CD3-,CD13+,CD14-,CD15+,CD19-,CD33+ (Cell Line Ontology, CLO_0051560)

Genes (357):
ABCA3 ABI3BP ACSM5 ADAM11 ADAMTS9 ADAMTSL2 ADARB1 ADCY9 ADPRS AFTPH AGMO AK9 ALOX5 ANKRD20A4P ANKRD36C APBA2 APOBEC2 ARHGAP11A ARHGEF17 ARL8B ASPM ASTN1 ATAD5 ATG16L1 ATP5MGL
ATXN3 AXDND1 BCL9 BCLAF1 BCR BMPR2 BMX BRCA2 BRD10 BRWD1 CACNA2D3 CAPRIN2 CASP6 CBLC CCDC120 CCDC57 CD163L1 CD3E CDH13 CDR2 CDSN CDT1 CELSR1 CENPF CEP57
CEP83 CES1 CHMP6 CHRM4 CLDN14 CLGN CLSTN1 CNPY4 CNST CNTN5 COBL COL12A1 COL25A1 COL6A6 CPNE6 CRAT CTAGE1 CTRC CTU2 CYFIP1 CYP4A22 CYSLTR2 DACT1 DACT2 DCLRE1A
DDX41 DDX52 DEGS2 DENND1A DIS3 DLX3 DMBT1 DNAH3 DNAH9 DROSHA DYNC1LI1 DZIP1 EBNA1BP2 EEF1D EFCAB5 ELL3 EP300 EPG5 ERC1 EXOC3L4 EZR FAAH FAM161B FAM27E2 FAP
FAT3 FBXO40 FCER2 FGFR1 FHIP2B FIBIN FLG FLI1 FLT4 FMN2 FREM3 GALNT8 GBP1 GFRA2 GIGYF2 GLO1 GLYCTK GOLGA2 GOLGA8R GPR153 GPR37 GRIN2C GRM7 GUCY1A2 GYPB
GYPE HAVCR1 HCLS1 HEATR5B HGD HLA-A HTR7 IGF2R IGSF10 IGSF3 IPO5 IQSEC3 ITGA2 ITGAD ITGB8 ITK ITPR2 JADE1 JUN KANSL3 KCNQ2 KCTD17 KHSRP KIAA0319L KIAA1671
KIF7 KIR2DL3 KIR3DL3 KLHL38 KMT2C KRTAP5-5 LAT LCE1A LILRA3 LIPJ LIPM LNX2 LRP5 LRRC38 LRTM1 LZTS1 MAD2L1 MAGEC1 MAML3 MAPK12 MAPK8IP3 MARVELD3 MATN2 MATN4 MCTP2
METTL22 MFF MGAM MIGA2 MKI67 MMP3 MN1 MOCS1 MRI1 MRPS5 MSH6 MUC16 MUC19 MUC21 MUC4 MUC6 MYH7B MYO18A MYO18B MYO9A MYT1L NAMPTP1 NASP NBPF10 NBPF15
NCAPD2 NCDN NCOA2 NDST2 NEB NEFH NEK6 NF1 NOS1 NOTCH2 NOX5 NPLOC4 NPSR1 NSD3 NTM NUFIP1 NUP62 OGFOD1 OPCML OR2L3 OR2T33 OR4B1 OR4F6 OR4K13 OR4M2
OR51A4 OR51A7 OR51Q1 OR5H15 OR6B3 OR8H3 ORMDL2 PACS1 PCDH15 PCDHA3 PCDHB10 PCSK7 PDCL2 PDE5A PEX11G PGM1 PIEZO1 PIF1 PIGC PIK3R2 PITRM1 PKHD1L1 PKN1 PLEKHG3 PMCH
POLR1B POLR3E PPP1R3G PRDM2 PRDM9 PRG4 PRH2 PRKN PROCA1 PRSS3 PSD3 PTPA PYGM RBM38 RIPK4 ROBO4 RPAP3 RPGRIP1L RPS12P22 RRH RYR1 RYR2 SACS SCGN SCN10A
SCRIB SCUBE1 SELENON SLC22A13 SLC22A14 SLC25A41 SLC25A47 SLC2A3 SLC67A2 SLC6A12 SLC7A13 SLK SMC2 SNX5 SP8 SPEF2 SSX7 SV2C SVIL SYK SYNE2 SYNPO2 TBC1D14 TBX6 TCEAL5
TCF7L1 TCHH TCP10L3 TESK1 TET1 TET2 TEX19 TGM2 THG1L TJP1 TMCO4 TMEM131 TMEM67 TMPRSS15 TMSB4XP8 TOMM40 TP53 TRPA1 TRPV6 TSPOAP1 TTN TUT1 UBE2S UBE2U UBTF
UNC13A UNC13B USE1 USH2A USP10 USP53 USP54 UTP20 UTP25 UVSSA VCAN VIRMA VPS13D WDR11 YKT6 ZCCHC14 ZDHHC11 ZFAND5 ZFHX3 ZNF233 ZNF250 ZNF311 ZNF431 ZNF451 ZNF497
ZNF513 ZNF550 ZNF559 ZNF792 ZNF831 ZNF836 ZNF839
